Organism: Homo sapiens
Source: miEAA, miRTarBase mature

microRNAs (15):
- hsa-miR-1276
- hsa-miR-6852-3p
- hsa-miR-3909
- hsa-miR-581
- hsa-miR-664a-3p
- hsa-miR-4311
- hsa-miR-19b-3p
- hsa-miR-5590-3p
- hsa-miR-6881-3p
- hsa-miR-142-5p
- hsa-miR-877-3p
- hsa-miR-340-5p
- hsa-miR-1298-5p
- hsa-miR-583
- hsa-miR-19a-3p

microRNA set: SIVA1
